U2 snRNP (GO:0005686)
Saccharomyces cerevisiae, YeastEnrichr library GO Cellular Component 2018

Set type: genes annotated to a Gene Ontology cellular component

Genes (20):
- BUD31 (U2 snRNP complex subunit BUD31)
- CUS1 (U2 snRNP complex subunit CUS1)
- CUS2 (U2 snRNP complex subunit CUS2)
- HSH155 (U2 snRNP complex subunit HSH155)
- HSH49 (U2 snRNP complex subunit HSH49)
- IST3 (U2 snRNP complex subunit IST3)
- LEA1 (U2 snRNP complex subunit LEA1)
- MSL1 (U2 snRNP complex subunit MSL1)
- PRP11 (spliceosome assembly protein PRP11)
- PRP21 (Prp21p)
- RDS3 (U2 snRNP complex subunit RDS3)
- RSE1 (U2 snRNP complex subunit RSE1)
- SMB1 (mRNA splicing protein SMB1)
- SMD1 (mRNA splicing protein SMD1)
- SMD2 (mRNA splicing protein SMD2)
- SMD3 (mRNA splicing protein SMD3)
- SME1 (mRNA splicing protein SME1)
- SMX2 (mRNA splicing protein SMX2)
- SMX3 (mRNA splicing protein SMX3)
- YSF3 (U2 snRNP complex subunit YSF3)
